Transcription factor: CREB3L2 (cAMP responsive element binding protein 3 like 2)
Species: Homo sapiens
Database: ChEA3 tissue library, ovary
Content: genes co-expressed with the factor in samples of this tissue

Co-expressed genes (300):
RP11-445P17.6, RP11-666O2.4, RP11-959F10.6, AC004022.8, HEPN1, RP11-281B1.2, CTD-2301A4.1, RP11-592N21.1, FDPSP3, CH507-236L23.5, BCL2L15, CTD-2651B20.5, UGT1A5, GNMT, CTC-250P20.1, RP11-776A13.2, RP11-500M8.6, AC114812.5, FAM219B, MYZAP, SHF, IL34, RP11-575G13.3, AC007618.3, RP11-49E18.1,
ARL2BPP7, RP11-93O17.2, GNAT1, MTMR9LP, DMAC1P1, AC012513.4, TPPP2, RP11-7G12.2, RP11-271K11.1, AC109815.2, SRD5A2, RPL17P22, PFKFB1, TPSG1, PDPK1, CIAO2AP1, L3MBTL2, NXNP1, CTBP2P5, FAR2P4, RPS17P5, CTA-331F8.1, AC009302.2, SUMO2P4, FAM163B,
TPM3P1, MEX3B, CELF6, SLC22A7, RP11-73B8.2, RPS3AP15, IKZF4, POMT1, OLA1P1, RP11-52B19.1, RP1-313L4.4, OR6K1P, LGALS12, RP11-432M8.12, CCDC200, FUNDC2P2, RP11-57C19.6, BRD7P5, AC015849.14, CHCHD3P1, PROS2P, MTHFD1P1, RP11-20O24.4, RP11-442P12.2, TSSK6,
TIMM8AP1, IGKV2D-24, ASLP1, OR7M1P, RP11-297K7.1, CTC-512J14.5, RP11-204K16.1, RPS4XP9, RPS26P6, LINC02694, GOLGA2P5, RP11-483K5.2, RP11-421N8.1, CYP2D6, RPL29P22, MAN2A2, NDUFB4P12, RP11-505K9.4, RP11-321E2.6, KLK14, RP11-113C12.4, SPTLC1P1, HRG, RPL21P108, CYP7A1,
RNFT1P2, MTX1LP, CHRNA4, GPR25, RP11-216N21.2, AC005154.7, RP11-350E12.5, NPM1P31, GARIN6, FAM86LP, RP11-302B13.1, MTATP6P2, MCM3AP, RPS26P47, PCBP2P3, OR5W2, TTC24, SLC23A2, RPS26P8, SLURP1, VILL, CCNJP2, NACAP8, ARSL, RP11-220I1.4,
MOGAT2, THUMPD3P1, CTB-54O9.9, RP11-449H3.3, AKR1D1, RPSAP61, SHD, RNF111, TERF2, AC005740.3, RPS24P13, SARDH, SIK2, ST20, RP11-47A17.2, RP3-445O10.1, RP11-548H18.2, RP11-295K3.1, AC013399.3, RP11-33B1.1, RASA4CP, NLRX1, KRT8P19, KLF11, RP1-209B9.2,
GBP7, HYAL1, LILRA6, KRT17P8, CACNB2, EIF4BP5, NPM1P9, CH507-42P11.1, PCDHA14, COQ6, RAB5CP1, CH17-124M20.1, SYT5, PTGES3P2, PRDM6, CYP4A11, HNRNPA1P23, AC017081.2, AKR1C7P, NR1H2, ASPDH, NDUFB4P3, RP11-7D5.2, WDR97, DBH,
ITGA9, PARP4P2, AC108479.2, TOP1MT, BHMT2, OMP, TGFB1, APOBEC3H, RP11-466F5.6, RPL32P31, HAND1, RP11-299L17.1, RPL18AP14, GOLGA2P11, NPM1P51, RP11-141C7.2, NPM1P12, ABC13-48559800H2.1, RP13-726E6.2, ADAMTS13, GCK, AC079834.1, GLS2, OR2L8, NLRP9P1,
RP11-832N8.1, GCGR, EEF1A1P1, AC107983.4, FTH1P21, SEBOX, ANGPTL6, CDC42EP3P1, TPMTP1, RP13-15M17.1, FAM149A, AC005041.11, CDO1, RAB17, AC125232.1, SMLR1, SORD, FBLN7, SLC28A1, TBC1D3H, AC092638.1, PROZ, MTARC2, AMBP, APBB2,
NDUFB4P2, C20orf202, MTND4P20, GFI1, HAAO, AKAIN1, MLYCD, SLC39A7, KMT2D, SFXN5, ABRAXAS2, ITIH1, CTD-2022H16.3, RPL17P50, RP11-89K11.1, SLC17A9, CCND2P1, LDHD, ORMDL3, PCK1, RP11-301M17.1, CTD-2014B16.1, AL021546.6, TNFSF13B, TM4SF5,
OR2A20P, RP13-977E11.1, HGFAC, TMPRSS6, CTA-292E10.7, RP11-214O14.1, RPS12P2, LYPLA1P2, CACNA1H, SLC25A18, ENTPD8, C4A, RP11-344N17.12, PRG4, ITGBL1, SUPT20HL1, OR2A9P, SULT4A1, ALG1L15P, RPS3AP25, P2RY11, PLA2G12B, APOF, CLEC4G, CHRD,
AQP7P3, CLCNKA, GRTP1, RP11-804M7.1, MTND6P8, CLEC10A, NR1I2, DDX11L2, AQP11, ADCY3, MTRNR2L7, RP13-1032I1.10, FBXL14, CH17-184J24.1, ABCC6, GPLD1, CALM2P2, HNRNPA1L3, NPM1P21, NR1I3, SLITRK3, KHK, CNNM3, RP11-22B23.1, PGLYRP2
